COLO792
Homo sapiens, Harmonizome dataset DepMap CRISPR Gene Dependency

Melanoma cell line (Cancer Dependency Map)

Link: https://depmap.org/portal/cell_line/ACH-000968
Set type: cell line
Association: gene-cell line associations by sensitivity of cell line to gene knockdown
Measurement: relative cell proliferation

Genes (614):
CLCN7, ZNF277, PRTG, DEK, NACC2, ZMPSTE24, ADCY9, BHLHE41, CPEB1, ANKLE1, OR2T10, MYH6, MTMR9, SCAPER, ST8SIA4, GPRC5C, DUS2, RFX1, ADAMTS13, FITM1, NUP42, FIG4, ABHD14B, GNAI2, OR14J1,
PDCD2L, KCNJ14, MITF, OR52E4, CPNE4, H1-1, NMNAT2, PMEL, NEDD9, PODNL1, TMEM72, CCDC14, TRIOBP, MTMR6, GPR3, TERF2IP, CGGBP1, BLTP3A, MAFF, SLC71A2, GH2, TFAP2A, CAV2, GPR35, SFXN5,
CDSN, NR4A3, PRRC2B, NF2, SCGB1D1, GMCL1, FKRP, STRN, MAGEA6, PI15, TPRG1L, GPBP1, TBC1D2B, LPAR6, ILRUN, COL11A2, TGFBR1, PINK1, OR6C70, OR52K1, PDGFC, CRTC3, CFAP410, TMEM201, TBC1D13,
KCTD6, F2RL1, TMEM70, ERN2, ZNF367, SEC31A, WIZ, ATG12, CALML4, PSENEN, ID4, FTSJ1, GYPC, OR5M3, FSD2, PDSS2, CPED1, CYP7A1, IPO5, IFTAP, SOS2, HSD17B1, CRTAC1, USP35, TLL1,
ACVR2B, NAV2, WDFY2, FLOT1, ACCSL, VDAC2, WSB2, UEVLD, TNKS, SUCO, ZNF22, DPYD, TNRC6B, TNFRSF13B, MYO9B, SLC22A6, POU1F1, OR4K17, TEX14, BTN1A1, ACAP1, IRF4, RBM23, KRT80, SEC16B,
EPG5, BCL2L2, RETSAT, ZDHHC5, ZNF384, GPANK1, OR6N1, LATS2, OR6B1, VPS35L, HNF4G, MPHOSPH6, DNAJC13, GPR142, WFDC6, MRPL1, RNF25, PCDHGA5, CYP3A5, LRRN4, BET1L, CFAP97, GABRE, DPP9, PRKCE,
ANXA8L1, CITED1, NEK1, OPRK1, OR4K2, SMPD4, AKIP1, NDUFAF5, LOXHD1, RIT1, FHIT, PIAS1, ACSM2B, PURB, STOML3, THAP12, RMND1, TRIO, SELENOV, TMEM221, USP38, ANKRD34C, RNF144B, CD5L, ZNF536,
NDRG4, REEP4, ALPI, PRDM8, SEPTIN12, NANOS3, ASF1B, DMAC1, COQ7, OR11H6, SP3, PAGR1, MFF, PSPC1, OSTN, GABRA5, CEBPE, CLDN1, VPS4B, SOX10, CAPRIN1, PEX5L, SEPHS1, SULT1A2, GPR17,
PCDH8, TMEM14B, KCNMB2, DRC11, PRKD3, CCDC22, ASAH2, SOHLH1, IL17RD, COX15, CHRNA5, MRPL13, OAS1, CLCC1, ETFB, MTERF3, MCTP1, COL18A1, SLC7A14, CYP24A1, H2AZ2, ANKRD6, SRSF9, RB1CC1, DHRS4,
TRPM8, SMIM9, ACOT13, MLANA, ADAMTS9, NKX3-2, PPP2R2C, DCAKD, ATP1A2, ASB3, DMC1, RAF1, NEU3, MACC1, SCAND3, SIRT6, OR11H4, ALOX5, FOXRED1, ELOA, SLC9A4, XIRP1, TCHHL1, GLRA3, TYRO3,
DTWD2, EMC6, OR5AP2, MED13, FCHO2, MKNK1, SLC29A3, QTGAL, LRRC4B, EMC2, TBX2, OR4D2, RAPGEF6, EMC8, CFAP45, DPH7, NRXN3, CBLIF, RAB8A, EFCAB6, CDYL, SH2B1, HLA-DRA, SLC51B, MRM3,
FOXN2, SCO1, SH2D3A, IL40, H3C1, HCCS, PTPRA, ATG101, PSME3, CAMK1, CDCA3, NCSTN, MTRFR, FGF1, ACD, CP, ZNF33A, KAT2B, HLA-A, LRRC17, HYKK, EMX2, CIMAP2, SP1, VMAC,
RAB21, SOS1, PTP4A1, FCRLA, NDUFAF7, SARDH, SNCG, COX18, VPS26A, TAPT1, ARL6IP1, ZFP69, STK36, GIMAP6, CDH6, RTCA, HOXC4, ZFP37, MSL3, ACTR5, TBC1D20, ZNF804B, ZBED3, NR2F6, TMIGD1,
STKLD1, STX17, COMMD3, NDUFB5, ANO7, TSPAN13, SMIM19, ZBTB9, MARCKS, CCDC112, U2AF1L4, DERL2, NDUFV2, EHD1, PRMT2IP, FLNC, PRXL2A, PKDCC, SENP7, CNEP1R1, KPNA2, BORCS5, SLC25A51, DGKG, HMGXB4,
CERT1, KDM4A, UBE2O, SYNE2, ETFRF1, ATXN7L3, LRFN1, PAH, CFDP1, OR8K1, SYNJ2, OXSM, MRFAP1, MYL9, ROBO1, FKBP2, COMMD4, PPP2R2A, TMEM208, NDUFAF6, OR2W1, NBN, ZEB2, TAAR8, RIC8A,
IPO4, OR6S1, RHBDL3, AP2A2, GRM6, PAXIP1, H3C10, ZNF800, SRPK2, SLC16A12, INPP5J, POC1A, CARMIL3, SP2, C19orf18, THAP7, NDUFA9, GZMH, MPP1, TNN, PGLYRP2, DDIT4L, PDE12, SHOC2, PROP1,
ZNF841, HOXC10, MYO9A, VWA5B2, DSPP, SULT2A1, UBXN6, HSD17B3, DLG5, SPNS1, NR1H4, SERPINA4, DLEC1, UBAP2L, KEAP1, FBF1, NELL2, OR5AK2, GATAD2A, DDX19B, NFE2L1, GATC, PPM1J, NDUFA5, NFU1,
GSDMB, CACNA1I, TNFSF9, BHLHA15, GADD45GIP1, P2RX1, PLEKHG7, PET117, CEP43, ANKRD35, UBR7, ZMYND8, NRCAM, PTRH2, FASTKD5, FADS6, TMEM101, GOLGA6B, NDUFC1, SPZ1, POM121, CUTA, PPARA, SCAF1, SLC12A4,
IL32, FAP, F11R, PCM1, MED23, MRPL2, MPV17L2, CEACAM4, RPH3A, DDI2, SAFB, TRIT1, CCNT2, MBNL1, GPR32, NDUFA10, BAHD1, ZNF568, IL17RB, UBE4B, PRMT3, AP3B2, FAM217A, PGM3, MECR,
NDUFB11, SSX2IP, HLF, AGPAT3, NAA30, MRM2, RNASE3, CREB5, RSBN1L, DSCC1, RAB31, EIF3L, SLC25A4, USP6NL, PCDHA13, LIPT1, SLX9, NUP37, PPIH, MRPL40, BMP7, AMOTL1, RGS12, KIAA0930, H3-3B,
MYB, CLCA2, ACP6, TG, COMMD7, RANBP3, CTSW, ABCB10, KASH5, ZNF878, IL15, DLD, GDPGP1, CPA6, BCL6, PRKAR2A, HNRNPR, NDUFAF4, KIF2A, GLRX3, IGHMBP2, CTTN, CD1C, NUPR1, EFCAB5,
PRPF40B, CCP110, LST1, KIF24, RTN4IP1, BRCA1, ZNF778, ZNF618, TFPT, LRIT3, LTN1, ZFR, DARS2, CYB5B, TMEM69, HTT, POLG, COL12A1, STS, CIMIP1, REXO2, MEAF6, OR10AG1, MKS1, PRLHR,
KMT5B, PPM1D, CFB, CES2, YY2, SLC25A24, GIMAP1, PDSS1, PPP1R1A, AKAIN1, ATXN3, TIMM8A, SMCO3, AUNIP, COQ3, LRG1, PRAMEF14, PRKACA, RGS9, FAM170B, MAP2, FGFBP3, ATG13, MORC4, CYP4F22,
HIGD1C, MTRF1L, DGKI, TMEM242, PCDHGA11, LRRC38, SEMA7A, NOX5, TUT4, MRPS15, CCNL2, USP17L10, RIN1, ZNF114, API5, NDUFA7, SLC7A3, CARM1, OR5V1, HARS2, KLHL2, HEATR3, ZNF143, PKD2, KXD1,
DYNLRB2, LCP1, CPT1B, ACAD9, SV2A, VDAC3, WNK4, JPH4, IYD, PRRC1, FBXW9, COX4I1, RPS6KA3, FAM162A
